# MCEE

Organism: Homo sapiens
Source: Harmonizome dataset Pathway Commons Protein-Protein Interactions
Set type: interacting protein
Association: protein-protein associations from low-throughput or high-throughput protein-protein interaction data
Measurement: association by data aggregation

methylmalonyl CoA epimerase. The product of this gene catalyzes the interconversion of D- and L-methylmalonyl-CoA during the degradation of branched chain amino acids. odd chain-length fatty acids, and other metabolites. Mutations in this gene result in methylmalonyl-CoA epimerase deficiency, which is presented as mild to moderate methylmalonic aciduria. [provided by RefSeq, Jul 2008] (NCBI Entrez Gene Database, 84693)

Genes (2):
APP, HNF4A

Link: http://www.ncbi.nlm.nih.gov/gene/84693
